# Left Ventricular Hypertrophy

Organism: Homo sapiens
Source: Enrichr library DisGeNET
Set type: genes associated with a disease
Resource: https://www.disgenet.org

Genes (202):
PRKAG2, TIMP4, AGT, ACTA1, SPP1, TTR, TNC, ENPP1, HTR2A, MT-TV, MYBPC3, IL2, SLC3A2, HSD3B1, CTF1, PRH2, KNG1, AR, MYH7, PKD1L3, ADRA2B, CAMTA2, MKKS, ACAT1, RPS6KB1,
TIMP1, JPH2, HSD11B1, MAT2B, FKRP, GHSR, VEGFA, TLR4, APLNR, ABCA1, IL4, REN, MMP9, EPG5, MT-TM, PON2, FSD1L, GDF15, LMNA, MTHFR, PDE5A, TPM1, SDCCAG8, SSTR4, IGF2,
GPR42, SMAD3, MT-CO2, KL, ADCY6, CYP11B2, MT-ND1, BMP4, MT-CO1, IGF1R, MT-TS2, CSF3, ADRA1A, CD34, OLR1, NSF, MT-TF, IGF1, AIP, FSD1, SLC6A4, PPP3R1, HEXIM1, PON1, ACE2,
FN1, EDNRA, COQ9, CHST3, SIRT1, HRH1, PPP3CA, NPPA, MT-TL1, AKT1, SLC33A1, APRT, CERS6, KLF15, DTNA, NOS3, VDR, MT-CO3, KCNJ5, LPAR2, SLC27A6, ADRB3, MT-TQ, CRP, CST3,
GLA, VCAM1, MT-TK, PGR-AS1, AGTR2, MTOR, ADD1, MT-TW, TNNT2, MT-ND5, NPPB, MYC, NEXN, HSD3B2, MT-ND6, PPARD, TIMP2, OR10A4, WDHD1, NR3C2, GRK2, TXNRD3, TLR2, ACKR3, FXN,
IL10, CMYA5, ESR1, EXT1, LAMP2, ATP6AP2, BDKRB2, LINC01194, TNFRSF11B, ADRB2, AGTR1, CKMT1B, ATM, HBEGF, TNFSF11, PRKG1, COL3A1, SLC25A46, GNB3, AHR, NCAM1, FGFR4, SMC3, IL6, HTR2B,
DMD, RAPGEF4, TNNI3, COL1A1, STK11, PPARA, CACNA1D, ENO1, NPY2R, EDN1, CMA1, GAB1, B3GAT3, CKM, PPARGC1A, MT-TC, IL18RAP, FGF23, GNAQ, HLA-C, KITLG, MT-CYB, ADRB1, LPL, NRG1,
GYS1, MYOZ2, MIR221, MIR29A, MLC1, NPY, GAA, ACE, COL1A2, SERPINE1, MT-TS1, CCN2, NPR1, BBS1, HTR4, TGFB1, ANXA5, CYBA, TNFRSF11A, TNF, BRS3, CXCR6, GNAS, CKB, PLN,
BBS4, RYR1
